Organism: Homo sapiens
Source: Gene Ontology annotations (part 8 of 9)
Aspect: cellular component
Further genes annotated only to more specific terms: 5567
Evidence codes: EXP inferred from experiment; HDA high-throughput direct assay; IBA biological aspect of ancestor; IC inferred by curator; IDA direct assay; IEA electronic annotation; IGI genetic interaction; IMP mutant phenotype; IPI physical interaction; ISO sequence orthology; ISS sequence or structural similarity; NAS non-traceable author statement; TAS traceable author statement

Genes annotated directly, continued:
- TRIM22: is active in, IBA | located in, IDA PMID:17156811; EXP PMID:25683609; IEA
- TRIM23: is active in, IDA PMID:28871090; IBA | located in, IEA
- TRIM24: located in, EXP PMID:21164480; IEA
- TRIM25: is active in, IDA PMID:17392790; IDA PMID:23950712 | located in, IEA
- TRIM26: is active in, IDA PMID:34017102; IBA | located in, EXP PMID:25763818; EXP PMID:35872575; IEA
- TRIM27: is active in, IC PMID:26358190; IC PMID:35670107; IBA | located in, IDA PMID:17156811; EXP PMID:36111389; IEA
- TRIM3: located in, TAS PMID:10391919; EXP PMID:36481767; IEA
- TRIM31 (tripartite motif containing 31): is active in, IBA | located in, EXP PMID:18773414; IEA
- TRIM32: is active in, IDA PMID:40793792; IBA | located in, IDA PMID:19349376; EXP PMID:37543647; IEA
- TRIM34: is active in, IBA | located in, IDA PMID:17156811; EXP PMID:31487507; EXP PMID:32282853; IEA
- TRIM35: is active in, IBA | located in, EXP PMID:25263439; ISS; IEA
- TRIM36: located in, IDA PMID:28087737; IEA
- TRIM37: located in, IDA PMID:23769972
- TRIM4: is active in, IBA | located in, IDA PMID:11331580; IDA PMID:17156811; IEA
- TRIM41: located in, EXP PMID:29899090; EXP PMID:31979016; IEA
- TRIM45: is active in, IDA PMID:36681779 | located in, IEA
- TRIM48: is active in, IDA PMID:29186683; IBA
- TRIM5: is active in, IBA | located in, IDA PMID:11331580; IDA PMID:18248090; IDA PMID:25127057; IEA
- TRIM50: is active in, IBA | located in, EXP PMID:22792322; EXP PMID:24308962; EXP PMID:29604308; IEA
- TRIM52: is active in, IBA | located in, IDA PMID:28073078; IEA
- TRIM55: is active in, IC PMID:37816088; IBA | located in, ISS; IEA
- TRIM56: located in, EXP PMID:21289118; ISS; IEA
- TRIM6: is active in, IDA PMID:35263596; IBA | located in, IDA PMID:17156811; IDA PMID:24882218; IEA
- TRIM60: is active in, IC PMID:33184450; IBA
- TRIM62 (tripartite motif containing 62): is active in, IDA PMID:26488816; IBA | located in, IEA | part of, IDA PMID:23402750
- TRIM63: is active in, IBA | located in, NAS PMID:11243782; IDA PMID:11927605; IEA
- TRIM65: is active in, IDA PMID:34512673; IDA (part of macrophage) PMID:34512673 | located in, EXP PMID:24778252; IDA PMID:28031478; IEA
- TRIM69: is active in, IBA | located in, IDA PMID:23131556; EXP PMID:31578292; EXP PMID:36251989; IEA
- TRIM7: is active in, IDA PMID:35893676; IBA | located in, IDA PMID:11331580; EXP PMID:32641828; EXP PMID:32853985; EXP PMID:34062120; 1 more
- TRIM8: is active in, IDA PMID:23152791 | located in, EXP PMID:34871740; IEA
- TRIM9 (tripartite motif containing 9): is active in, IBA | located in, IDA PMID:11331580; IDA PMID:20085810; IEA
- TRIP10: located in, NAS PMID:9210375
- TRIP12: is active in, NAS PMID:40928944
- TRIP4: located in, IDA PMID:10454579
- TRIP6: is active in, IBA | located in, EXP PMID:16624523; IEA
- TRMT1: is active in, IDA PMID:28784718; IDA PMID:33499731; IDA PMID:38814682 | located in, IEA
- TRMT11: is active in, IDA PMID:34948388; IBA | located in, IDA PMID:34948388; IEA
- TRMT112: is active in, IBA | located in, IDA PMID:34948388
- TRMT9B: is active in, IBA | located in, TAS
- TRNAU1AP: located in, IDA PMID:28414460; IEA
- TRNT1: located in, EXP PMID:27317422; IEA
- TROAP: located in, TAS PMID:7758945; IEA
- TRPC6: located in, IDA PMID:23171048
- TRPV3: located in, IDA PMID:26818531; IEA
- TSC1: located in, IDA PMID:9580671
- TSC2: colocalizes with, IDA PMID:17114346 | located in, IDA PMID:16636147; IDA PMID:9580671; IEA
- TSC22D1: located in, IDA PMID:21791611; EXP PMID:34681573; IDA PMID:34681573; IEA
- TSG101: located in, EXP PMID:17853893; IDA PMID:18077552; ISS; IEA
- TSLIG1: is active in, IDA PMID:25378478 | located in, NAS PMID:21311021; EXP PMID:32234548; IEA
- TSLIG2: located in, NAS PMID:21311021
- TSLIG3A: located in, NAS PMID:21311021
- TSLIG3B: located in, IDA PMID:18445686; NAS PMID:21311021; IDA PMID:24608264; IEA
- TSN (translin): is active in, IBA | located in, EXP PMID:11801738; IEA
- TSPAN1 (tetraspanin 1): located in, IDA PMID:12115476
- TSPAN33: located in, EXP PMID:30463011; IEA
- TSPOAP1: located in, IDA PMID:9915832; IEA
- TSSC4: is active in, IDA PMID:34131137 | located in, IEA
- TSTD1: is active in, IBA | located in, IDA PMID:12817473
- TTBK1: is active in, IBA | located in, EXP PMID:16923168; IEA
- TTC1 (tetratricopeptide repeat domain 1): is active in, IC PMID:22711498
- TTC12: is active in, IBA | located in, IDA PMID:31978331; IEA
- TTC17: is active in, IBA | located in, IDA PMID:24475127; IEA
- TTC3: located in, EXP PMID:30203323; IEA
- TTC4: located in, IDA PMID:29251827; IEA
- TTC5: located in, EXP PMID:31727855; IEA
- TTC7A (tetratricopeptide repeat domain 7A): located in, EXP PMID:25546680; IEA
- TTC8: located in, EXP PMID:22072986; IEA
- TTI1: is active in, IBA | located in, IDA PMID:23263282; IEA
- TTK: located in, IDA PMID:25468996
- TTLL12 (tubulin tyrosine ligase like 12): is active in, IBA | located in, EXP PMID:20162578; IDA PMID:28011935; IEA
- TTLL5: located in, EXP PMID:17116691; IEA
- TUB: located in, TAS PMID:11000483; IDA PMID:28154160; IEA
- TUBA8: is active in, IBA; IEA
- TUBB: is active in, IBA | located in, IDA PMID:23178297
- TUBB1: is active in, IBA | located in, IDA PMID:18849486
- TUBG1: is active in, IBA | located in, IDA PMID:9566969; ISS; IEA
- TUBGCP3: located in, IDA PMID:9566969
- TUG1: located in, EXP PMID:32894169; IEA
- TULP4: located in, IDA PMID:11595174; IEA
- TUT4: located in, EXP PMID:16643855; IDA PMID:19703396; EXP PMID:25480299; IEA
- TUT7: located in, EXP PMID:25480299; IDA PMID:30122351; IEA
- TWF2: located in, NAS PMID:10406962; IDA PMID:25468996
- TWIST2: located in, IDA PMID:11062344; IEA
- TXK: located in, IDA PMID:10523612; IDA PMID:17177976; IEA
- TXN: located in, EXP PMID:11118054; IDA PMID:9108029; IEA
- TXNDC17 (thioredoxin domain containing 17): located in, EXP PMID:14607844; IEA
- TXNDC2 (thioredoxin domain containing 2): located in, IDA PMID:11399755; IEA
- TXNDC8: located in, IDA (part of spermatocyte; part of spermatid) PMID:15181017; IEA
- TXNIP: is active in, IBA | located in, IDA PMID:14632196; EXP PMID:37534934; IEA
- TXNL1: located in, IDA PMID:9668102; IEA
- TXNRD1: is active in, IBA | located in, EXP PMID:15199063; IPI PMID:17512005; EXP PMID:18042542; IEA
- TYK2: located in, IDA PMID:10502458
- TYMS: located in, IDA PMID:21876188; IEA
- TYR: located in, IDA PMID:11092760
- TYRP1: located in, IDA PMID:21291857
- TYW5 (tRNA-yW synthesizing protein 5): located in, TAS
- UBA1: is active in, IBA | located in, IDA PMID:1376922; IMP PMID:33108101; EXP PMID:7528747; IEA
- UBA5: is active in, IBA | located in, IDA; EXP PMID:18442052; IDA PMID:26872069; IEA
- UBA52: located in, NAS PMID:25901680; EXP PMID:39048817; EXP PMID:39103523; IEA
- UBA7: is active in, IDA PMID:29743376; IBA | located in, IEA
- UBAC1: located in, EXP PMID:15531880; IEA
- UBAP2: is active in, IBA | located in, EXP PMID:27121050; EXP PMID:35633597; IEA
- UBAP2L: is active in, IBA | located in, EXP PMID:35633597; IEA
- UBE2B: located in, IDA PMID:18339854
- UBE2D1: is active in, IBA | located in, IDA PMID:18845142; IEA
- UBE2I: located in, EXP PMID:22214662; IDA PMID:9223278; IEA
- UBE2K (ubiquitin conjugating enzyme E2 K): is active in, IC PMID:24882218 | located in, IEA
- UBE2L3 (ubiquitin conjugating enzyme E2 L3): is active in, IBA | located in, IDA PMID:11278816; IDA PMID:17003263; IDA PMID:9990509; IEA
- UBE2L6: is active in, IC PMID:16009940; IBA
- UBE2N (ubiquitin conjugating enzyme E2 N): is active in, IC PMID:35893676 | located in, TAS PMID:16129784; TAS PMID:16130169; IDA PMID:19340006; IEA
- UBE2O: located in, IDA PMID:24703950; IEA
- UBE2V1: located in, IDA PMID:16129784
- UBE2V2: located in, TAS PMID:16129784
- UBE2W: is active in, IC PMID:35893676
- UBE3D: located in, EXP PMID:39032490; IEA
- UBE4B: is active in, IBA | located in, EXP PMID:17369820; ISS; IEA
- UBIAD1 (UbiA prenyltransferase domain containing 1): located in, IDA PMID:11314041; IEA
- UBL4A: located in, IDA PMID:21636303
- UBL5: located in, IDA PMID:11161819; EXP PMID:23726919; EXP PMID:37315790; IEA
- UBL7: is active in, IDA PMID:36943869
- UBQLN1: located in, IDA PMID:11853878; IMP PMID:12634373; IDA PMID:16159959; IEA
- UBQLN2: located in, IDA PMID:18199683; IEA
- UBQLN4: located in, IDA PMID:11001934; EXP PMID:29666234; IDA PMID:30612738; IDA PMID:34245648; 1 more
- UBR2 (ubiquitin protein ligase E3 component n-recognin 2): is active in, IC PMID:38225265; IBA
- UBR4: is active in, IDA PMID:29033132; IDA PMID:38297121; IBA | located in, EXP PMID:16214886; IEA
- UBR5: is active in, IDA PMID:29033132; IBA | located in, IEA
- UBXN1: is active in, IBA | located in, IDA PMID:10942595; EXP PMID:23545497; IEA
- UBXN2A: located in, IDA PMID:24625977; IEA
- UBXN6: is active in, IBA | located in, EXP PMID:18656546; IDA PMID:27753622; IEA
- UCHL1: is active in, IBA | located in, TAS PMID:16130169; IDA PMID:19477270; ISS; IEA
- UCHL3: is active in, IDA PMID:2530630; IBA | located in, IEA
- UCKL1: is active in, IBA | located in, EXP PMID:12199906; IEA
- UCMA: is active in, IDA PMID:29563538
- UFL1: located in, IDA PMID:20164180; IDA PMID:30886146; IEA
- UFM1: is active in, IBA | located in, IDA PMID:15071506; IEA | part of, IDA PMID:28393202
- UGP2 (UDP-glucose pyrophosphorylase 2): is active in, IBA | located in, EXP PMID:31820119; EXP PMID:8354390; IEA
- ULK1: is active in, IDA PMID:29487085; IC PMID:35670107; IBA | located in, NAS PMID:9693035
- ULK3: is active in, IBA | located in, IDA PMID:19878745; IEA
- UMPS: located in, IDA PMID:15890648
- UNK: located in, IDA (part of bone marrow cell) PMID:25737280; IEA
- UPF1: is active in, IBA | located in, EXP PMID:11163187; NAS PMID:9064659; IEA
- UPF2: is active in, IBA | located in, IDA PMID:14636577; ISS; IEA
- UPF3A: is active in, IBA | located in, NAS PMID:11163187; IEA
- UPF3B: is active in, IBA | located in, NAS PMID:11163187; IEA
- URGCP: located in, EXP PMID:12082552; EXP PMID:17217616; IEA
- URI1: located in, IDA PMID:15367675; IDA PMID:17936702; IDA PMID:21730289; TAS PMID:9878255; 1 more
- USH1C: located in, IDA PMID:10209257
- USH2A: located in, IDA PMID:16434480
- USP10: located in, IDA PMID:20096447; NAS PMID:23279204; IPI PMID:31981475; EXP PMID:37582970; 1 more
- USP11: located in, EXP PMID:15314155; EXP PMID:28992046; IEA
- USP12: located in, IDA PMID:26811477; IDA PMID:30466959; NAS PMID:30466959; IEA
- USP13: located in, EXP PMID:36585612; IEA
- USP14: is active in, IDA PMID:27666593 | located in, EXP PMID:19106094; IEA
- USP15: is active in, IDA PMID:32101751 | located in, IDA PMID:21947082; IDA PMID:24526689; IEA
- USP16: is active in, IDA PMID:32129764 | located in, TAS PMID:10077596; IEA
- USP17L6P: located in, IDA PMID:17109758; IEA
- USP18: is active in, IC PMID:27801882; IDA PMID:30404837 | located in, EXP PMID:22170061; IEA
- USP20: is active in, IC PMID:26839314; IC PMID:27801882; IC PMID:29487085 | located in, ISS; IEA
- USP21: is active in, IBA | located in, EXP PMID:21888622; IEA
- USP22: is active in, IC PMID:32130408 | located in, ISS; IEA
- USP25: is active in, IDA PMID:19440361; IDA PMID:2304215 | located in, EXP PMID:28619731; IMP PMID:38875478; IEA
- USP3: located in, EXP PMID:37971847; IEA
- USP33: located in, TAS PMID:11739384
- USP35: located in, EXP PMID:25915564; IEA
- USP36: located in, IDA PMID:27445338; IEA
- USP38: is active in, IDA PMID:27692986 | located in, EXP PMID:34696459; IEA
- USP4 (ubiquitin specific peptidase 4): located in, IDA PMID:16316627; IDA PMID:16339847; IDA PMID:20595234; IEA
- USP40: is active in, IDA PMID:38308285 | located in, IEA
- USP44: is active in, IC PMID:31968013 | located in, IEA
- USP45: located in, IDA PMID:25538220; IEA
- USP46: located in, IDA PMID:30466959; NAS PMID:30466959; IEA
- USP47: located in, IDA PMID:21362556; IEA
- USP49: is active in, IC PMID:28363942 | located in, EXP PMID:31397674; IEA
- USP5: is active in, IDA PMID:37208329 | located in, IEA
- USP50 (ubiquitin specific peptidase 50): located in, IDA PMID:20930503; IEA
- USP6: located in, IDA PMID:12612085; IEA
- USP7: located in, EXP PMID:25283148; IEA
- USP8: located in, EXP PMID:16520378; EXP PMID:17711858; IDA PMID:18388320; EXP PMID:19427866; 2 more
- USP9X: is active in, IDA PMID:25552655 | located in, IDA PMID:19135894
- UTP11: located in, IDA PMID:11860508
- UTP20: located in, ISS PMID:17652137
- UTRN: located in, IDA PMID:19786618; IEA
- UVRAG: located in, TAS PMID:9169138
- UXT: located in, EXP PMID:21307340; IDA PMID:21730289; IEA
- VAMP7: located in, IDA (part of mast cell) PMID:18253931
- VAMP8: located in, IDA (part of mast cell) PMID:18253931
- VAPB: located in, IDA PMID:25468996
- VASH1: is active in, IBA | located in, IDA PMID:15467828; EXP PMID:27879017; IEA
- VASH2 (vasohibin 2): is active in, IBA | located in, IDA PMID:19204325; IEA
- VAT1 (vesicle amine transport 1): located in, IDA PMID:12898150; IEA
- VAV1: is active in, IDA PMID:1311423; IBA
- VBP1: is active in, IBA | located in, TAS PMID:8674032; IEA
- VCP: located in, NAS PMID:16601695; IDA PMID:27753622
- VCPIP1: located in, IDA; EXP PMID:32649882; IEA
- VCPKMT: located in, IDA PMID:23349634; IEA
- VDR: located in, EXP PMID:12145331; EXP PMID:16207705; EXP PMID:28698609; IEA
- VEGFA: located in, EXP PMID:15896327; IDA (part of mature basophil) PMID:17082651; IEA
- VHL (von Hippel-Lindau tumor suppressor): located in, EXP PMID:9751722; IEA
- VIM: located in, IDA PMID:15846844; IDA PMID:19386766; IDA PMID:20603131; IDA PMID:21914078; 4 more
- VIPAS39: is active in, IBA | located in, IDA PMID:20190753; IEA
- VPS13C: located in, TAS PMID:20081857
- VPS25 (vacuolar protein sorting 25 homolog): located in, IDA PMID:16973552; IEA
- VPS26A: located in, EXP PMID:15078903; IEA
- VPS28: located in, IDA PMID:18077552
- VPS33B: located in, IDA PMID:15052268; IDA PMID:20190753
- VPS37B: located in, IDA PMID:15218037
- VPS4A: is active in, IBA | located in, IDA PMID:11563910; IDA PMID:15075231; IDA (existence overlaps mitotic interphase; existence overlaps mitotic prophase; existence overlaps metaphase) PMID:20616062; IEA
- VPS4B: is active in, IBA | located in, IDA PMID:16757520; IDA (existence overlaps mitotic interphase; existence overlaps mitotic prophase; existence overlaps metaphase) PMID:20616062
- VRK1: is active in, IBA | located in, EXP PMID:18617507; EXP PMID:31090908; IEA
- VRK2: is active in, IBA | located in, IDA PMID:16704422; IEA
- VRK3: is active in, IBA | located in, EXP PMID:33067254; IEA
- VSTM2L: located in, IDA PMID:21393573
- VWA3B: located in, EXP PMID:26157035; IEA
- VWCE: is active in, IBA | located in, IDA PMID:16496348
- WAPL: located in, IDA PMID:17113138; IDA PMID:19696148; IEA
- WARS1: is active in, IBA | located in, TAS PMID:16130169; TAS PMID:1761529; IEA
- WBP2: located in, IDA PMID:21642474; IEA
- WDFY3: located in, IDA PMID:15292400; IDA PMID:20168092; IEA
- WDHD1: located in, TAS PMID:9175701
- WDR1 (WD repeat domain 1): located in, EXP PMID:27994071; IEA
- WDR11: is active in, IBA | located in, IDA PMID:20887964; IEA
- WDR20: is active in, IBA | located in, IDA PMID:30466959; NAS PMID:30466959; IDA PMID:33844468; IEA
- WDR26: located in, IDA PMID:15378603; IEA
- WDR37: located in, IDA PMID:31327510; EXP PMID:34642815; IEA
- WDR41: located in, IDA PMID:27193190; NAS PMID:27617292; IEA
- WDR45: located in, EXP PMID:21802374; IEA
- WDR47: located in, IDA PMID:22523538; IEA
- WDR48: is active in, IDA PMID:18032488 | located in, EXP PMID:12196293; NAS PMID:30466959; IEA
- WDR6: is active in, IBA | located in, IDA PMID:17216128; IEA
- WDR72: is active in, IBA | part of, IDA PMID:20938048
- WDR73: is active in, IDA PMID:39032489 | located in, EXP PMID:25466283; IEA
- WDR77: located in, IGI with AR PMID:12972618; EXP PMID:17437848; IDA PMID:19188445; EXP PMID:21081503; 3 more
- WDR83: located in, EXP PMID:38103557; IEA
- WHAMM: is active in, IBA | located in, EXP PMID:18614018; IEA
- WHR1: located in, IDA PMID:32531245; EXP PMID:32531246; IEA
- WHRN: located in, IDA PMID:16434480; ISS; IEA
- WIPI1: located in, IDA PMID:17618624
- WNK1: is active in, IDA PMID:36318922 | located in, IDA PMID:10660600; EXP PMID:17190791; EXP PMID:21220314; EXP PMID:22989884; 3 more
- WNK2: located in, IDA PMID:17667937; EXP PMID:18593598; IEA
- WNK3: located in, IDA PMID:16501604; IEA
- WNT1 (Wnt family member 1): located in, IDA PMID:11793365; IDA PMID:19756656
- WNT11: located in, IDA PMID:20103596; IDA PMID:20219091
- WNT16 (Wnt family member 16): located in, IDA PMID:17200136
- WNT2: located in, IDA (part of cumulus granulosa cell) PMID:19038973; IDA PMID:19239325; IDA PMID:23610556
- WNT4: located in, IDA PMID:16959810
- WRNIP1: located in, EXP PMID:29053956; IEA
- WWC1: is active in, IDA PMID:35429439; IBA | located in, IDA PMID:16684779; IDA PMID:18190796; IEA
- WWC2: is active in, IDA PMID:35429439; IBA | located in, IEA
- WWC3: is active in, IDA PMID:35429439; IBA | located in, IEA
- WWOX: located in, EXP PMID:14695174; EXP PMID:15070730; EXP PMID:16219768; EXP PMID:19366691; 2 more
- WWP1: is active in, IBA | located in, EXP PMID:34404733; IEA
- WWP2: is active in, IBA | located in, IEA; ISS PMID:15047715
- WWTR1: located in, EXP PMID:18568018; IDA PMID:20412773; IDA PMID:23911299; IDA PMID:25849865; 2 more
- XAF1: is active in, IC PMID:36394357 | located in, IEA
- XBP1: located in, EXP PMID:16461360; IDA PMID:16461360; EXP PMID:19394296; EXP PMID:20348923; 5 more
- XIAP: is active in, IC PMID:36394357; IBA | located in, IDA PMID:15665297; EXP PMID:21628460; IDA PMID:22304967; TAS PMID:8654366; 1 more
- XPC: located in, IDA PMID:18682493; IEA
- XPNPEP3: located in, IDA PMID:25609706; IEA
- XPO1: is active in, IBA | located in, IDA PMID:23782956; TAS PMID:9368044; IEA
- XPO4: is active in, IBA | located in, EXP PMID:16449645; IEA
- XPO5: is active in, IBA | located in, IDA PMID:11777942; IEA
- XPO6: located in, IC PMID:14592989; IEA
- XPO7: is active in, IBA | located in, EXP PMID:11024021; IDA PMID:11071879; EXP PMID:22509282; IEA
- XPOT: is active in, IBA | located in, IDA PMID:9660920; IEA
- XRCC3: located in, IDA PMID:16215984; IEA
- XRCC4: is active in, IDA PMID:33725486 | located in, EXP PMID:33725486; IEA
- XRCC6: located in, EXP PMID:15023334; EXP PMID:35545041; IEA
- XRRA1 (X-ray radiation resistance associated 1): located in, IDA PMID:12908878; IEA
- YAP1 (Yes1 associated transcriptional regulator): located in, IDA PMID:17974916; IDA PMID:18158288; EXP PMID:18280240; EXP PMID:20048001; 10 more
- YARS1: is active in, IDA PMID:25533949 | located in, EXP PMID:30304524; TAS PMID:9162081; IEA
- YBX1: located in, EXP PMID:12604611; EXP PMID:14718551; EXP PMID:15806160; IDA PMID:24965446; 1 more
- YBX2: located in, TAS PMID:10100484; IEA
- YBX3 (Y-box binding protein 3): located in, TAS PMID:7628487; IEA
- YKT6: located in, IDA PMID:25468996; IEA
- YOD1: located in, IDA PMID:27753622; IEA
- YRDC: is active in, IDA PMID:29760464; IBA | located in, IEA
- YTHDF1: is active in, IBA | located in, IDA PMID:32492408; IEA
- YTHDF2: is active in, IBA | located in, IDA PMID:32492408; IEA
- YTHDF3: is active in, IBA | located in, IDA PMID:32492408; IEA
- YWHAB: is active in, IDA PMID:17974916; IBA | located in, IDA PMID:10869435; IDA PMID:12963375; IEA
- YWHAE: is active in, IDA PMID:11118213; IBA | located in, IDA PMID:12917326; IEA
- YWHAQ: is active in, IBA | located in, IDA PMID:15163635; IDA PMID:31906564; IEA
- YWHAZ: is active in, IBA | located in, TAS PMID:16130169; EXP PMID:17081065; IDA PMID:31906564; IEA
- YY1AP1: located in, EXP PMID:11710830; EXP PMID:12118372; IEA
- ZAP70: is active in, IDA PMID:9489702 | located in, TAS PMID:12359715; IEA
- ZAR1: is active in, IBA; ISS PMID:20014101; ISS (part of primary oocyte) PMID:36264786 | located in, ISS; IEA
- ZBED4: located in, EXP PMID:17209048; IDA PMID:19369242; IDA PMID:22693546; IEA
- ZBED6: located in, IDA PMID:24043816; ISS; IEA
- ZBP1: is active in, IC PMID:34192517; IBA | located in, IDA PMID:16876127; IDA PMID:16990255; IDA PMID:19158679; IEA
- ZBTB49: located in, IDA PMID:25245946; IEA
- ZBTB7A: located in, IDA PMID:15917220
- ZC3H12A: located in, IDA PMID:18178554; IDA PMID:19909337; EXP PMID:22055188; IEA
- ZC3H12D: located in, IDA PMID:19531561; IEA
- ZC3H14: is active in, IBA | located in, IDA PMID:19303045; EXP PMID:21734151; IDA PMID:21734151; IEA
- ZC3H15: located in, EXP PMID:19819225; IEA
- ZC3HAV1: located in, EXP PMID:21102435; IDA PMID:21102435; IEA
- ZC4H2: located in, IDA PMID:23623388; IEA
- ZCCHC3: is active in, IBA | located in, IDA PMID:30135424; IEA
- ZCCHC4: is active in, IBA | located in, IDA PMID:30531910; IEA
- ZFHX3: located in, IDA PMID:20599712; IEA
- ZFP36: located in, IDA PMID:10330172; EXP PMID:12115244; IDA PMID:12198173; IDA PMID:14679154; 8 more
- ZFP36L1: located in, IDA PMID:12198173; IEA
- ZFP36L2: located in, EXP PMID:34611029; ISS; IEA
- ZFP42: located in, IDA PMID:16344273; IDA PMID:18281244
- ZFP64: located in, IDA PMID:27353377
- ZG16B: located in, IDA PMID:19302292; IEA
- ZKSCAN3: located in, IDA PMID:23434374; IEA
- ZMIZ1: located in, IDA PMID:14609956; IEA
- ZMYND10: is active in, IBA | located in, IDA; ISS; IEA
- ZMYND8: is active in, IBA | located in, IMP PMID:28966017; IEA
- ZNF268: located in, IDA PMID:15547661; IDA PMID:23665872; EXP PMID:37926288; IEA
- ZNF322: located in, EXP PMID:15555580; IEA
- ZNF354C: located in, IDA PMID:33154469; IEA
- ZNF395 (zinc finger protein 395): located in, IDA PMID:14625278; IEA
- ZNF396: located in, IDA PMID:12801647; IEA
- ZNF397: located in, IDA PMID:12801647; IEA
- ZNF425: located in, IDA PMID:21266108; IEA
- ZNF540: located in, IDA PMID:16815308; IEA
- ZNF574: located in, IDA PMID:40328246; IEA
- ZNF638: located in, TAS PMID:8647861
- ZNF655: located in, IDA PMID:15558030
- ZNF687: located in, EXP PMID:26849110; IEA
- ZNF689: located in, IDA PMID:33468658; IEA
- ZNF70: located in, IDA PMID:27353377; IEA
- ZNF703: located in, IDA PMID:21328542; ISS; IEA
- ZNF746: located in, IDA PMID:21376232; IEA
- ZNF804A: located in, IDA (part of neural stem cell) PMID:27837918
- ZNHIT3: located in, IDA PMID:28335020; IEA
- ZNRF1 (zinc and ring finger 1): is active in, IDA PMID:22797923; IBA | located in, IDA PMID:38360932
- ZNRF2: is active in, IBA | located in, IDA PMID:22797923; EXP PMID:27244671; IDA PMID:38360932; IEA
- ZPR1: is active in, IBA | located in, IDA PMID:11283611; IDA PMID:17068332; IDA PMID:9763455; IDA PMID:9852145; 1 more
- ZRANB1: is active in, IDA PMID:25752577; IBA | located in, IDA PMID:11463333; EXP PMID:18281465; IDA PMID:21834987; IEA
- ZUP1: located in, EXP PMID:29476094; IEA
- ZW10 (zw10 kinetochore protein): located in, EXP PMID:15029241; IEA
- ZWINT: located in, IDA PMID:11682612
- ZYG11B: located in, EXP PMID:36933219; IEA

Genes annotated directly: is active in, IBA | located in, ISS; IEA (122):
- IFT20 (intraflagellar transport 20)
- KLHL2 (kelch like family member 2)
- PRRC1 (proline rich coiled-coil 1)
- CSAD (cysteine sulfinic acid decarboxylase)
- MYO1E (myosin IE)
- GAP43 (growth associated protein 43)
- ADAD2 (adenosine deaminase domain containing 2)
- KCTD20 (potassium channel tetramerization domain containing 20)
- DOCK3 (dedicator of cytokinesis 3)
- CAVIN3 (caveolae associated protein 3)
- EIF2AK4 (eukaryotic translation initiation factor 2 alpha kinase 4)
- YWHAH (tyrosine 3-monooxygenase/tryptophan 5-monooxygenase activation protein eta)
- CCDC40 (coiled-coil domain 40 molecular ruler complex subunit)
- ISYNA1 (inositol-3-phosphate synthase 1)
- PER2 (period circadian regulator 2)
- PERM1 (PPARGC1 and ESRR induced regulator, muscle 1)
- SH3PXD2B (SH3 and PX domains 2B)
- MAEA (macrophage erythroblast attacher, E3 ubiquitin ligase)
- UBE4A (ubiquitination factor E4A)
- FANCD2OS (FANCD2 opposite strand)
- FBXO40 (F-box protein 40)
- DYNLT4 (dynein light chain Tctex-type 4)
- RSRC1 (arginine and serine rich coiled-coil 1)
- MAPK10 (mitogen-activated protein kinase 10)
- RGS12 (regulator of G protein signaling 12)
- YWHAG (tyrosine 3-monooxygenase/tryptophan 5-monooxygenase activation protein gamma)
- DNM2 (dynamin 2)
- EFCAB9 (EF-hand calcium binding domain 9)
- MAPK6 (mitogen-activated protein kinase 6)
- BEX1 (brain expressed X-linked 1)
- SIK2 (salt inducible kinase 2)
- PACSIN3 (protein kinase C and casein kinase substrate in neurons 3)
- TBC1D13 (TBC1 domain family member 13)
- TXNDC9 (thioredoxin domain containing 9)
- THEMIS (thymocyte selection associated)
- CAPN2 (calpain 2)
- NLRP14 (NLR family pyrin domain containing 14)
- GDPGP1 (GDP-D-glucose phosphorylase 1)
- TRIM38 (tripartite motif containing 38)
- PCMTD2 (protein-L-isoaspartate (D-aspartate) O-methyltransferase domain containing 2)
- RIPK4 (receptor interacting serine/threonine kinase 4)
- TUBD1 (tubulin delta 1)
- BTBD10 (BTB domain containing 10)
- IMPACT (impact RWD domain protein)
- MLF1 (myeloid leukemia factor 1)
- FAM89B (family with sequence similarity 89 member B)
- NLK (nemo like kinase)
- USP2 (ubiquitin specific peptidase 2)
- DUSP8 (dual specificity phosphatase 8)
- PCMTD1 (protein-L-isoaspartate (D-aspartate) O-methyltransferase domain containing 1)
- ACTL7A (actin like 7A)
- FGD3 (FYVE, RhoGEF and PH domain containing 3)
- PLS1 (plastin 1)
- FBXW11 (F-box and WD repeat domain containing 11)
- PRKAA2 (protein kinase AMP-activated catalytic subunit alpha 2)
- SULT1C3 (sulfotransferase family 1C member 3)
- ADAT2 (adenosine deaminase tRNA specific 2)
- NUDT4B (nudix hydrolase 4B)
- CA1 (carbonic anhydrase 1)
- SSH2 (slingshot protein phosphatase 2)
- SRRD (SRR1 domain containing)
- HENMT1 (HEN methyltransferase 1)
- ATG4A (autophagy related 4A cysteine peptidase)
- PPL (periplakin)
- TPRG1 (tumor protein p63 regulated 1)
- HPS3 (HPS3 biogenesis of lysosomal organelles complex 2 subunit 1)
- KIAA1191 (KIAA1191)
- KIAA1217 (KIAA1217)
- CMYA5 (cardiomyopathy associated 5)
- TSR3 (TSR3 ribosome maturation factor)
- CCDC172 (coiled-coil domain containing 172)
- FIGNL1 (fidgetin like 1)
- RGN (regucalcin)
- ARL6 (ARF like GTPase 6)
- STK33 (serine/threonine kinase 33)
- INTU (inturned planar cell polarity protein)
- MROH2B (maestro heat like repeat family member 2B)
- SULT1A4 (sulfotransferase family 1A member 4)
- ATM (ATM serine/threonine kinase)
- SPAG9 (sperm associated antigen 9)
- FLACC1 (flagellum associated containing coiled-coil domains 1)
- EHD3 (EH domain containing 3)
- MEIOC (meiosis specific with coiled-coil domain)
- TEX19 (testis expressed 19)
- MYO1D (myosin ID)
- MAPK4 (mitogen-activated protein kinase 4)
- ODC1 (ornithine decarboxylase 1)
- FERRY3 (FERRY endosomal RAB5 effector complex subunit 3)
- FGD6 (FYVE, RhoGEF and PH domain containing 6)
- RIPK1 (receptor interacting serine/threonine kinase 1)
- BFSP1 (beaded filament structural protein 1)
- RFPL4A (ret finger protein like 4A)
- SPATA33 (spermatogenesis associated 33)
- NECAB2 (N-terminal EF-hand calcium binding protein 2)
- ATG4C (autophagy related 4C cysteine peptidase)
- KLHL40 (kelch like family member 40)
- BEX2 (brain expressed X-linked 2)
- GNPDA1 (glucosamine-6-phosphate deaminase 1)
- AAMDC (adipogenesis associated Mth938 domain containing)
- MYO1B (myosin IB)
- MYO5B (myosin VB)
- CIB2 (calcium and integrin binding family member 2)
- TIPE1 (TNF alpha induced protein 8 like 1)
- CRADD (CARD and death domain containing adaptor protein)
- FGD1 (FYVE, RhoGEF and PH domain containing 1)
- RIMKLB (ribosomal modification protein rimK like family member B)
- CDK5R1 (cyclin dependent kinase 5 regulatory subunit 1)
- AKR7A3 (aldo-keto reductase family 7 member A3)
- ALDH3A1 (aldehyde dehydrogenase 3 family member A1)
- ANKRD54 (ankyrin repeat domain 54)
- CELF2 (CUGBP Elav-like family member 2)
- ARL1 (ARF like GTPase 1)
- NLRP9 (NLR family pyrin domain containing 9)
- MYLK3 (myosin light chain kinase 3)
- MSI1 (musashi RNA binding protein 1)
- THEMIS2 (thymocyte selection associated family member 2)
- MAPK8IP3 (mitogen-activated protein kinase 8 interacting protein 3)
- GPN2 (GPN-loop GTPase 2)
- FGD2 (FYVE, RhoGEF and PH domain containing 2)
- ANKS6 (ankyrin repeat and sterile alpha motif domain containing 6)
- STMN3 (stathmin 3)
- FTL (ferritin light chain)

Genes annotated directly: located in, ISS; IEA (393):
ACE, ACE2, ADCY1, ADD3, AEBP1, AHCYL2, AKIRIN2, ANKRD16, ANKS3, AOPEP, ARB2A, ARL6IP5, ARMCX3, ASB4, ASIC3, ASPA, ASZ1, ATOH8, ATP6V1B2, BATF, BCAR3, BDNF, BFSP2, BLOC1S4, BNIP3,
BRWD1, BSN, BTBD6, C0HMG9, C11orf96, CABCOCO1, CABS1, CAMSAP2, CBLL1, CCDC141, CCT6B, CCT8L1P, CCT8L2, CD5L, CDH5, CDYL, CELSR2, CFAP119, CFAP221, CFAP299, CFAP300, CHCT1, CHI3L1, CHP1, CIMAP1A,
CIMAP3, CLIC5, CLIP2, CNOT6, CNTD1, CPNE2, CPNE6, CRB2, CRYL1, CSNK2A2, CTNNA1, CUL4B, CXXC5, CYFIP1, CYP1A1, DDTL, DDX19A, DDX25, DESI2, DHFR, DIAPH1, DLG4, DLK1, DLX3, DNAH8,
DNAI7, DNAJC17, DOC2B, DRC4, DROSHA, DSC3, DYNC2H1, EEIG1, EGR2, EIF5A2, EIF5AL1, EML1, EML6, ENTR1, EPB41L5, EPC1, EPHA4, ESRRB, EVL, EXD1, EXOC3, EXOC6, EXOC8, EYA3, EYA4,
FAM20A, FAM220A, FANCL, FBXO47, FCHSD1, FCHSD2, FHL3, FIZ1, FKRP, FKTN, FOXK2, FOXO6, FUZ, GDAP1, GINS4, GK5, GNMT, GPER1, GPR88, GRIP1, GTF2H5, GTPBP1, GTSF1, GUCY1B1, HDGFL2,
HEXD, HEY2, HEYL, HGH1, HGS, HIKESHI, HMCN1, HMGB3, HNRNPAB, HOATZ, HOPX, HSF2BP, HSPA12A, HSPA4L, IFT27, IFT81, IFT88, IPO7, IRAG2, IRF1, ITPR3, KDF1, KLF4, KNL1, KRT17,
KRT25, KRT27, KRT28, LACC1, LAS1L, LGI1, LPO, LRRC34, LYN, M1AP, MAEL, MAGEL2, MAP1B, MAP2K7, MAST3, MCTS2, MEOX1, METTL27, MICAL2, MIMS1, MKRN2, MLST8, MOSPD1, MOV10, MOV10L1,
MPI, MPST, MSRB1, MTA3, MTF1, MTRNR2L1, MTRNR2L10, MTRNR2L11, MTRNR2L12, MTRNR2L13, MTRNR2L2, MTRNR2L3, MTRNR2L4, MTRNR2L5, MTRNR2L6, MTRNR2L7, MTRNR2L8, MTRNR2L9, MUSTN1, MXRA8, MYBBP1A, MYO9A, MYSM1, NAMPT, NASP,
NEFL, NEXMIF, NFAT5, NGDN, NIN, NOCT, NR1D1, NR1D2, NR1H3, NR1I3, NRBP2, NSUN7, NT5DC2, NTAN1, NUCB1, OTUB1, PANK4, PAPOLB, PDGFRA, PDGFRB, PDZRN3, PIAS3, PIERCE1, PIK3R5, PIK3R6,
PIP4K2C, PIP5K1A, PIP5K1C, PITX2, PIWIL1, PKD1, PLCH2, PLEKHB1, PLEKHG5, PLEKHM3, PLIN5, PMM1, PNPLA2, POLD3, POLR3G, POMC, POU4F1, POU4F2, PPIAL4A, PPIAL4C, PPIAL4D, PPIAL4E, PPIAL4F, PPIAL4G, PPIAL4H,
PPIC, PPP2R2D, PRAG1, PRSS42P, PSPC1, PTF1A, PTGES3, QRICH2, QTRT1, QTRT2, RAB1C, RAB28, RAB34, RAB3GAP2, RABAC1, RALGAPA1, RALGDS, RB1, RBM19, RBM24, RBM3, RBM44, RBM46, REG3G, RELN

GO term: cytoplasm
The contents of a cell excluding the plasma membrane and nucleus, but including other subcellular structures.
Identifier: GO:0005737
Parent terms: is a cellular anatomical structure; part of intracellular anatomical structure
Child terms with annotated genes: cytoplasmic ubiquitin ligase complex (13); protein phosphatase type 1 complex (23); cytoplasmic exosome (RNase complex) (14); cytoplasmic cyclin-dependent protein kinase holoenzyme complex (2); phagophore assembly site (36); polkadots (2); mitochondrion (1761); vacuole (912); endoplasmic reticulum (2141); endoplasmic reticulum-Golgi intermediate compartment (140); Golgi apparatus (1578); cytosol (5163); eukaryotic translation initiation factor 2 complex (5); eukaryotic translation initiation factor 2B complex (5); eukaryotic translation initiation factor 3 complex (16); eukaryotic translation elongation factor 1 complex (5); nascent polypeptide-associated complex (5); cytoplasmic microtubule (121); neurofilament (12); cell cortex (325); acetolactate synthase complex (1); phosphorylase kinase complex (5); protein farnesyltransferase complex (2); Rab-protein geranylgeranyltransferase complex (4); phenylalanine-tRNA ligase complex (2); eukaryotic translation initiation factor 4F complex (13); sarcoplasm (87); glutamate-cysteine ligase complex (2); translation release factor complex (3); membrane coat (96); SNARE complex (46); SCAR complex (11); PAN complex (2); cytoplasmic vesicle (2624); N-terminal protein acetyltransferase complex (10); G-protein beta/gamma-subunit complex (2); mitochondrial cloud (1); Atg12-Atg5-Atg16 complex (6); proteasome storage granule (19); methylosome (14); pICln-Sm protein complex (6); SMN-Sm protein complex (18); Scrib-APC-beta-catenin complex (2); keratohyalin granule (4); cytoplasmic ribonucleoprotein granule (249); UFD1-NPL4 complex (2); microbody (149); glycogen granule (4); RAVE complex (4); contractile muscle fiber (251); multi-eIF complex (2); translation initiation ternary complex (1); tricarboxylic acid cycle heteromeric enzyme complex (14); electron transfer flavoprotein complex (2); pyruvate dehydrogenase (lipoamide) phosphatase complex (2); perinuclear region of cytoplasm (754); signal recognition particle (162); Ski complex (3); germ plasm (28); phagophore (3)
